Recurrent ovarian cancer
Homo sapiens, DisGeNET, all sources

UMLS: C0278689
Class: Neoplastic Process

Score 0.1 to 0.3 (2):
PARP1, BRCA1

Score below 0.1, mostly text-mined (69):
COL11A2, TP53, MUC16, BRCA2, VEGFA, FOLR1, FOLR2, IFNG, PGR, ABCB1, PARP2, SMUG1, FBXW7, ALB, ASS1, CEACAM5, CEACAM3, CEACAM7, COL11A1, EGF, ERCC1, ERCC5, ESR1, EZH2, FCGR2A,
FCGR3A, FCGRT, GEM, HMGB1, IL10, EIF6, KDR, MET, MUC1, MYC, NF2, SERPINE1, PAK1, PSG2, SPP1, STAT5A, STAT5B, TEK, TGM2, TK1, TWIST1, TNFRSF4, YES1, PROM1, ABCG2,
MELK, NBR2, MSLN, SLC27A2, RBPMS, VSIG4, TBC1D9, WWTR1, SERBP1, WT1-AS, UGT1A1, CHPT1, DHDDS, ZNF883, MIR150, MIR21, MIR223, MIR378A, MIR411
